ZNF501 (zinc finger protein 501)
Homo sapiens, ChEA3 tissue library, hematopoietic

Content: genes co-expressed with the factor in samples of this tissue

Co-expressed genes (300):
RP11-444J21.2, MTND4P9, SOCS5P5, CLUHP11, WNT16, PCDHGB9P, MTND4P8, TIMM17BP1, MTND4P3, RP11-307N16.6, RP1-106C24.1, EEF1DP3, MTND4P10, SLC9D1, RP11-481K16.2, KLRC4-KLRK1, GHC-210E9.2, AC138649.1, TMEM168, RP11-211A18.2, KRT18P62, POM121L13P, PSPC1P2, RP11-393B14.2, IL9RP2,
CXCR5, GLULP4, SLC35E1P1, CD200R1, ZNF132, ZNF462, ST13P10, CSF1, RP11-72M10.4, MRPS10P1, IBTK, BTK, DRAM2, AC024067.1, HENMT1, HPS6, PGPEP1L, ACSM4, RBBP7, OTUD6B, AC073900.4, RP11-680G24.4, KMT5AP1, PSMC1P10, TRAPPC6B,
XXYAC-YRM2136_A.2, TIPE2, SNRPCP10, RP11-14K2.1, RP11-68L18.2, MAP4K4, AC093642.5, ABC7-42391500H16.4, FAM174A, NCR1, CDC7, C12orf56, CNOT7, AC004381.8, RP11-156F23.2, PSMC1P3, ERCC6L2, RP4-595K12.1, EARS2, RPL7P10, SMUG1, MICAL2, NPM1P30, RNLS, COIL,
TOX4, ZFP69, NCOR1, RPS3AP52, PIERCE1, EIF4A2P1, NIFKP3, CRNKL1, SLC16A5, PIP4K2A, DDX59, EML4, CSTF1, TUBB4BP3, DHRS3, RHOXF2B, TTBK2, MBLAC1, ALDH5A1, ST8SIA4, PRKACB, ABCA8, RPL23AP38, RPL7P27, TIMCC,
LYRM7, HMGN1P30, CASTOR1, RPL7P52, CCT6P2, TIMCCP1, RNF217, PLA2G5, NDUFS2, AMHR2, KRT18P41, RAP2B, SPEF2, HSPD1P11, PSPC1P1, AC016700.4, AGAP9, CD47, TRIM36, EIF4G3, ASCC1, RPS2P4, GON7, FMO9P, ART4,
RNFT1, RP11-615I16.1, AAK1, CTD-2545M3.6, PSMC1P1, POLR3GL, SYNJ2BP-COX16, SGO2, RP11-63A23.2, RP11-451M19.2, SKA3, RP11-690G19.4, HNRNPA3P4, MED31, NSD3, DCPH1, ETV2, MTCP1, ZNF662, ACRBP, LMTK1, IQGAP2, RPL17P2, GRTP1, RP11-325K19.3,
ARPP19, CCDC102B, RBM23, SEPTIN3, ESF1, RP11-190C22.1, TSLIG1, DHX8, CAGE1, TOX, AP5M1, AC026248.1, ABI2, AC108925.1, RPL7P12, RPL23AP65, AL353898.1, SRSF6, RNF168, YEATS4, EPS15, RPL7P6, RB1CC1, ZNRF3, EEF1A1P1,
RP11-632C17__A.1, CRIPTO3, HADHB, RP11-592N21.1, TRIM61, CDKL1, PRSS55, DDX55, IGSF1, MAP2K4P1, SCNM1, RP13-228J13.5, ALDH3A2, PRH2, ERMARD, ANKRD20A9P, CTD-2651B20.5, PAK1IP1, GPR82, FAIM, PIR, CR2, RP11-512F24.1, SLC37A4, VWA8,
PPIAP29, MCHR2, NME9, DSTNP2, RNF20, SPAAR, RP11-534L20.4, MTND1P33, GTF2F2, RP11-492O8.1, RP11-1074O12.1, SINHCAF, UBA3, CDRT4, DDX25, STAM, RPL12P17, DRC3, KLK7, ARGFX, RPS20P21, ZNF708, OR2M1P, HNRNPA1P36, KYNUP1,
RP11-428G5.4, AC025335.1, PRDM14, MTND4P30, B3GALT6, RPS7P1, ICAM4, RPL34P27, ZNF19, ANKRD20A11P, CACNA1C, NPFFR1, FOXRED1, PDCL3, DNMBP, AUH, KIAA1614, ST13P6, SV2C, AKR1D1, RPL7P17, SLC35G1, SLC17A4, MRPS14, RP11-10G12.1,
FANCL, RP11-430A19.2, RP11-77O7.1, RP11-176H8.3, NUP54, KRT8P13, AC007365.4, RPS3AP5, MORC2, RPS3AP6, PMP2, AC074141.3, SNX5P1, PLIN2, GAPDHP72, MYO16, WFDC3, RPL12P33, PMS2P2, NADK2, ARHGDIG, SMN1, RPL7AP30, RPL13AP20, CTC-232P5.4,
WDR27, VN1R82P, MYH10, AGAP12P, USP32P1, RP11-397E7.2, REEP3, ADAMTS13, CEP83, FNDC3CP, CRYM, LGALS3BP, TEFM, CTD-2192J16.15, KCNN3, RP4-765C7.2, RPL23AP43, ADRB3, DMBT1L1, GIMAP3P, ZNF542P, EEF1A1P11, NXT1, U2SURP, CTCF
